ABC-type sterol transporter activity
Mus musculus, Gene Ontology annotations

Enables the transfer of a solute or solutes from one side of a membrane to the other according to the reaction: ATP + H2O + sterol(in) = ADP + phosphate + sterol(out).

Identifier: GO:0034041
Parent terms: is a ATPase-coupled lipid transmembrane transporter activity; is a ABC-type transporter activity
Aspect: molecular function
Evidence codes: IBA biological aspect of ancestor; IEA electronic annotation; IMP mutant phenotype; ISO sequence orthology

Genes annotated directly (2):
- Abcg1 (ATP binding cassette subfamily G member 1): enables, IBA; IEA; ISO
- Abcg4 (ATP binding cassette subfamily G member 4): enables, IMP PMID:15210959; IBA
